vein smooth muscle contraction
Danio rerio, Gene Ontology annotations

A process in which force is generated within smooth muscle tissue, resulting in a change in muscle geometry. This process occurs in the vein. Force generation involves a chemo-mechanical energy conversion step that is carried out by the actin/myosin complex activity, which generates force through ATP hydrolysis. The vein is a vessel carrying blood away from the capillary beds.

Identifier: GO:0014826
Parent terms: is a phasic smooth muscle contraction; is a vascular associated smooth muscle contraction
Aspect: biological process
Evidence codes: IBA biological aspect of ancestor

Genes annotated directly (2):
- edn2 (endothelin 2): involved in, IBA
- si:ch211-202p1.5 (si:ch211-202p1.5): involved in, IBA
